Organism: Drosophila melanogaster
Source: Alliance of Genome Resources disease annotations
Evidence codes: IEA electronic annotation

Associated genes (1):
- Cc2d2a (Coiled-coil and C2 domain containing 2A): implicated via orthology, IEA based on CC2D2A (Hsa)

Disease: retinitis pigmentosa 93
A retinitis pigmentosa characterized by mild to moderate rod-cone dystrophy with onset in the second or third decade of life. Patients have constricted visual fields with macular sparing and show mildly reduced visual acuity with mild to high myopia that has material basis in compound heterozygous mutation in the CC2D2A gene on chromosome 4p15.
Identifier: DOID:0061105
Synonyms: RP93
Parent terms: is a autosomal recessive disease; is a retinitis pigmentosa
